# Systemic mastocytosis

Organism: Homo sapiens
Source: Enrichr library Rare Diseases AutoRIF ARCHS4 Predictions
Set type: genes associated with a disease
Resource: https://amp.pharm.mssm.edu/geneshot/

Genes (200):
CAPZB, GBP2, NOD2, MSN, NADK, CSF2RB, RAPGEF1, RNF19B, ELF4, MOB3C, TICAM1, CD4, LILRB2, TPP1, LILRB3, DOCK2, ARHGEF1, TNFAIP2, ZYX, HLA-B, RAB35, PACSIN2, CHMP4B, TNIP1, MCL1,
STXBP2, IL10RA, NCF4, GRN, RHOG, HLA-E, NLRC5, GRK2, CYBA, GNAI2, MAN2B1, NCF2, STK40, ARHGAP4, TGOLN2, LGALS9, TGFB1, ZDHHC5, PICALM, LITAF, STX11, ARHGAP27, PLEKHO2, TCIRG1, KLF13,
ADGRE5, SMAP2, SIPA1, CD68, LSP1, FGR, NINJ1, SLC15A3, IL17RA, TYK2, SQOR, SIRPA, WDR1, CTSZ, WAS, GAK, LCP1, IRF5, GMIP, GPSM3, SIGLEC9, PLCB2, UNC13D, SBNO2, RELB,
PTK2B, BCL3, NFKB2, FCGRT, TOM1, TYMP, PIK3R5, CHST11, IL4R, AP5B1, ARPC1B, STAT6, ITGAX, OSCAR, EFHD2, SH3BP1, THEMIS2, PTPN6, LAMP1, RPS6KA1, FBRS, ARHGAP30, NFKB1, CYBB, EHD1,
STAT5A, APBB1IP, PARVG, NBEAL2, PIK3AP1, RAB5C, MYO1G, TBXAS1, ISY1-RAB43, ELL, AOAH, STAT5B, PPP1R18, ZC3H12A, TMBIM1, PSAP, ZNF710, ADCY7, VASP, NUCB1, DNM2, TLR2, TNFRSF1B, ARHGEF2, SECTM1,
TNFRSF14, GRK6, IFNGR2, PILRA, LRP10, AMPD3, PPM1M, CYTH4, HCK, CYTH1, FMNL1, SPI1, TAP1, MPEG1, ADAM8, SUN2, EMILIN2, SEPTIN9, MYO9B, LAPTM5, ARHGAP45, ACTR3, HLA-A, DENND4B, LYN,
NCKAP1L, APOBR, TMEM127, MAPKAPK2, PNPLA6, LCP2, DOCK8, TRAPPC10, MGAT1, ANXA11, RASSF5, ARAP1, WDR81, FURIN, ACTR2, CSK, PPP6R1, KHNYN, RIN3, ACSL1, CTDSP1, EHBP1L1, RELT, CEBPB, CORO1A,
EML3, PBX2, ADGRE2, DOK3, WIPF1, CD53, PRKCD, TRIM25, CCR5, NPL, OGFR, TLN1, TEP1, TLR8, UNC93B1, ABCC1, HCLS1, TBC1D2B, CCR1, ARRB2, CTSS, PARP10, IGF2R, NRROS, FERMT3
